Organism: Homo sapiens
Source: Probes & Drugs

Targets (6):
- ALDH1A1 (aldehyde dehydrogenase 1 family member A1): biochemical pActivity 4.5
- FTL (ferritin light chain): biochemical pActivity 4.65
- AMPC: biochemical pActivity 5.45
- MAPT (microtubule associated protein tau): biochemical pActivity 4.4
- HPGD (15-hydroxyprostaglandin dehydrogenase): biochemical pActivity 4.75
- PTPN11 (protein tyrosine phosphatase non-receptor type 11): biochemical pActivity 5.3

Compound: WAY-332029
